Organism: Candida parapsilosis CDC317
Source: Gene Ontology annotations
Aspect: biological process
Evidence codes: IEA electronic annotation

Genes annotated directly (1):
- CPAR2_100420 (polyphosphatase): acts upstream of or within, IEA

Further genes annotated to more specific terms (1):
HNT2

GO term: diadenosine polyphosphate metabolic process
The chemical reactions and pathways involving diadenosine polyphosphate, a derivative of the nucleoside adenosine with phosphate groups attached.
Identifier: GO:0015959
Synonyms: diadenosine polyphosphate metabolism
Parent terms: is a nucleotide metabolic process
Child terms with annotated genes: diadenosine polyphosphate catabolic process (2)
